secretory granule
Mus musculus, Gene Ontology annotations

A small subcellular vesicle, surrounded by a membrane, that is formed from the Golgi apparatus and contains a highly concentrated protein destined for secretion. Secretory granules move towards the periphery of the cell and upon stimulation, their membranes fuse with the cell membrane, and their protein load is exteriorized. Processing of the contained protein may take place in secretory granules.

Identifier: GO:0030141
Parent terms: is a secretory vesicle; part of endomembrane system
Child terms with annotated genes: acrosomal vesicle (242); secretory granule membrane (125); dense core granule (65); platelet alpha granule (22); insulin-responsive compartment (11); Weibel-Palade body (7); secretory granule lumen (23); specific granule (13); azurophil granule (25); chromaffin granule (15); zymogen granule (31); lamellar body (20); platelet dense granule (4); cortical granule (7); tertiary granule (9); mucin granule (2)
Aspect: cellular component
Further genes annotated only to more specific terms: 398
Evidence codes: IBA biological aspect of ancestor; IDA direct assay; IEA electronic annotation; IMP mutant phenotype; ISO sequence orthology; ISS sequence or structural similarity; NAS non-traceable author statement; TAS traceable author statement

Genes annotated directly (72):
- Sprr2a1 (small proline-rich protein 2A1): is active in, IDA PMID:34735226
- Actn1 (actinin, alpha 1): located in, NAS PMID:16043482
- Il1b (interleukin 1 beta): located in, IDA PMID:16423834
- Ccl28 (C-C motif chemokine ligand 28): colocalizes with, ISO
- Rab11fip5 (RAB11 family interacting protein 5 (class I)): is active in, IBA | located in, IDA PMID:19335615
- Gkn1 (gastrokine 1): located in, IDA (part of foveolar cell of stomach; part of stomach mucosa) PMID:12851218
- Tff3 (trefoil factor 3, intestinal): located in, IDA (part of goblet cell; part of colon epithelium) PMID:15645444
- Sprr2a3 (small proline-rich protein 2A3): is active in, IDA PMID:34735226
- Sypl1 (synaptophysin like 1): located in, IDA PMID:8707851
- Sytl4 (synaptotagmin-like 4): located in, IDA PMID:10497219
- Ptprn2 (protein tyrosine phosphatase receptor type N polypeptide 2): is active in, IBA | located in, IDA PMID:15788565; IEA; ISO
- Cbarp (calcium channel, voltage-dependent, beta subunit associated regulatory protein): located in, IDA PMID:24751537; ISO; IEA
- Klk13 (kallikrein related-peptidase 13): is active in, IBA | located in, IDA PMID:16423834
- Clca1 (chloride channel accessory 1): located in, IDA PMID:12019299
- Pcsk5 (proprotein convertase subtilisin/kexin type 5): located in, IDA PMID:8947550
- Rab37 (RAB37, member RAS oncogene family): located in, IDA PMID:10722846
- Reg3g (regenerating islet-derived 3 gamma): located in, IDA PMID:16931762
- Slc30a5 (solute carrier family 30 (zinc transporter), member 5): located in, IEA; ISO PMID:10330022
- Snapin (SNAP-associated protein): is active in, IBA | located in, ISS; ISO
- Rph3a (rabphilin 3A): located in, ISS; ISO
- Fstl4 (follistatin-like 4): located in, IDA PMID:24573299
- Scg2 (secretogranin II): is active in, IBA | located in, IEA; ISO
- Rab3b (RAB3B, member RAS oncogene family): colocalizes with, IDA PMID:16043482
- Ap2a2 (adaptor-related protein complex 2, alpha 2 subunit): located in, TAS PMID:9714600; IEA
- Ptprn (protein tyrosine phosphatase receptor type N): is active in, IBA | located in, IEA; ISS; ISO
- Pomc (pro-opiomelanocortin-alpha): located in, IDA (part of adrenocorticotropic hormone secreting cell; part of adenohypophysis pars anterior) PMID:1329576; IDA PMID:16219686
- Trh (thyrotropin releasing hormone): is active in, IBA | located in, ISO; IEA
- Avp (arginine vasopressin): is active in, IBA; ISO | located in, ISO; IEA
- Plat (plasminogen activator, tissue): located in, IDA (part of epithelial cell; part of lens pit) PMID:15978259; IEA
- Chgb (chromogranin B): is active in, IBA | located in, IEA; ISS; ISO
- Bdnf (brain derived neurotrophic factor): located in, IDA PMID:24573299; ISO
- Exoc3l (exocyst complex component 3-like): located in, IDA PMID:18480549
- Rab27a (RAB27A, member RAS oncogene family): is active in, IBA | located in, IMP PMID:11266473; ISO; IEA
- Snx10 (sorting nexin 10): located in, IDA (part of peptic cell; part of stomach fundus gastric gland) PMID:25811986
- Prl (prolactin): located in, IDA PMID:16219686; IDA (part of prolactin secreting cell; part of pituitary gland) PMID:9247267; ISO
- Defa-rs2 (defensin, alpha, related sequence 2): located in, IDA (part of paneth cell; part of small intestine) PMID:20056603
- Ang4 (angiogenin, ribonuclease A family, member 4): located in, IDA PMID:12548285
- Tmprss4 (transmembrane protease, serine 4): is active in, IBA | located in, IDA (part of mast cell) PMID:29529050; IEA; ISO (part of mast cell) PMID:29529050
- Ap2a1 (adaptor-related protein complex 2, alpha 1 subunit): located in, TAS PMID:9714600; IEA
- Pcsk2 (proprotein convertase subtilisin/kexin type 2): is active in, IDA PMID:9452465 | located in, ISO
- Ap2m1 (adaptor-related protein complex 2, mu 1 subunit): located in, TAS PMID:9714600
- Cfp (complement factor properdin): located in, IDA (part of mast cell) PMID:18292556
- Hspd1 (heat shock protein 1 (chaperonin)): located in, IDA (part of type B pancreatic cell; part of islets of Langerhans) PMID:1516759; IDA (part of type B pancreatic cell; part of islets of Langerhans) PMID:8824711; ISO; IEA
- Ins2 (insulin II): located in, IDA PMID:15788565; ISO; IEA
- Cpe (carboxypeptidase E): is active in, IDA PMID:9348219 | located in, ISO
- Vamp3 (vesicle-associated membrane protein 3): located in, IDA PMID:18321981
- Scg5 (secretogranin V): located in, IEA; ISS
- Tnf (tumor necrosis factor): located in, TAS PMID:8879212
- Pcsk1n (proprotein convertase subtilisin/kexin type 1 inhibitor): located in, IDA PMID:10632593
- Chga (chromogranin A): located in, IEA; ISS; ISO
- Rab3d (RAB3D, member RAS oncogene family): located in, IEA
- Oxt (oxytocin): is active in, IBA; ISO | located in, ISO; IEA
- Sprr2d (small proline-rich protein 2D): is active in, ISO
- Myo5a (myosin VA): located in, IDA PMID:15788565; ISO; IEA
- Vamp8 (vesicle-associated membrane protein 8): located in, IDA PMID:18321981
- Stx3 (syntaxin 3): located in, IDA PMID:18321981
- Slc17a9 (solute carrier family 17, member 9): located in, IDA PMID:18375752; IEA
- Cma1 (chymase 1, mast cell): located in, ISO PMID:29529050
- Angptl6 (angiopoietin-like 6): located in, IDA PMID:12871997
- Igf1 (insulin-like growth factor 1): located in, IEA
- Sprr2e (small proline-rich protein 2E): is active in, ISO
- Sprr2i (small proline-rich protein 2I): is active in, ISO
- Ctsl (cathepsin L): colocalizes with, ISS | located in, ISO
- Itgb2l (integrin beta 2-like): located in, IDA PMID:14662885
- Slc30a8 (solute carrier family 30 (zinc transporter), member 8): is active in, IDA PMID:20424817 | located in, IEA; ISO
- Stxbp5 (syntaxin binding protein 5 (tomosyn)): located in, NAS PMID:16787939
- Gars1 (glycyl-tRNA synthetase 1): located in, IDA PMID:8939962
- Vamp2 (vesicle-associated membrane protein 2): located in, IDA PMID:12145198; IDA PMID:24356748; ISO
- Syt1 (synaptotagmin I): located in, IDA PMID:12145198; ISO; IEA
- Pcsk1 (proprotein convertase subtilisin/kexin type 1): is active in, IDA PMID:12136131; IEA; ISO | located in, ISO
- Gh (growth hormone): located in, IDA (part of somatotropin secreting cell; part of adenohypophysis pars anterior) PMID:1329576; ISO; IEA
- Tor1a (torsin family 1, member A (torsin A)): located in, ISS; ISO; IEA

Genes annotated directly: located in, ISO (52):
- Fas (Fas cell surface death receptor)
- Defa11 (defensin, alpha, 11)
- Atp2c1 (ATPase, Ca++-sequestering)
- Ece1 (endothelin converting enzyme 1)
- Fstl3 (follistatin-like 3)
- Cdc42 (cell division cycle 42)
- Defa8 (defensin, alpha, 8)
- Pam (peptidylglycine alpha-amidating monooxygenase)
- Thbs1 (thrombospondin 1)
- Defa22 (defensin, alpha, 22)
- Syt9 (synaptotagmin IX)
- Rab12 (RAB12, member RAS oncogene family)
- Nos1 (nitric oxide synthase 1, neuronal)
- Lyz2 (lysozyme 2)
- Defa25 (defensin, alpha, 25)
- Tgfb2 (transforming growth factor, beta 2)
- Defa17 (defensin, alpha, 17)
- Tgfb3 (transforming growth factor, beta 3)
- Defa27 (defensin, alpha, 27)
- Vamp7 (vesicle-associated membrane protein 7)
- Defa16 (defensin, alpha, 16)
- AY761185 (cDNA sequence AY761185)
- Defa9 (defensin, alpha, 9)
- Defa1 (defensin, alpha 1)
- Defa40 (defensin, alpha, 40)
- Defa28 (defensin, alpha, 28)
- Myo5c (myosin VC)
- Defa30 (defensin, alpha, 30)
- Gck (glucokinase)
- Defa26 (defensin, alpha, 26)
- Resp18 (regulated endocrine-specific protein 18)
- Arpc2 (actin related protein 2/3 complex, subunit 2)
- Defa13 (defensin, alpha, 13)
- Defa10 (defensin, alpha, 10)
- Defa7 (defensin, alpha, 7)
- Defa34 (defensin, alpha, 34)
- Defa3 (defensin, alpha, 3)
- Lyz1 (lysozyme 1)
- Defa23 (defensin, alpha, 23)
- Rab3a (RAB3A, member RAS oncogene family)
- Pla2g1b (phospholipase A2, group IB, pancreas)
- Defa31 (defensin, alpha, 31)
- Hgs (HGF-regulated tyrosine kinase substrate)
- Atp7a (ATPase, copper transporting, alpha polypeptide)
- Defa15 (defensin, alpha, 15)
- Defa5 (defensin, alpha, 5)
- Defa24 (defensin, alpha, 24)
- Defa2 (defensin, alpha, 2)
- Rnpep (arginyl aminopeptidase (aminopeptidase B))
- Defa14 (defensin, alpha, 14)
- Baiap2 (brain-specific angiogenesis inhibitor 1-associated protein 2)
- Cabp1 (calcium binding protein 1)

Genes annotated directly: is active in, IBA (26):
Prss58, Stxbp3, Klk1, Klk1b5, Klk15, Prss51, Klk1b26, Klk11, Klk1b3, Klk1b27, Klk1b8, Klk8, Klk1b22, Stxbp1, Rab27b, Klk1b21, Klk1b16, Klk1b4, Klk1b24, Klk7, Klk1b11, Klk1b9, Egfbp2, Klk14, Klk4,
Klk1b1

Genes annotated directly: located in, ISS; IEA; ISO (5):
- Crhbp (corticotropin releasing hormone binding protein)
- Hilpda (hypoxia inducible lipid droplet associated)
- Spaca3 (sperm acrosome associated 3)
- Vegfa (vascular endothelial growth factor A)
- Wfs1 (wolframin ER transmembrane glycoprotein)

Genes annotated directly: is active in, IBA | located in, ISO (4):
Bpifa2, Ebag9, Gal, Stxbp2

Genes annotated directly: located in, IEA; ISO (4):
- Cartpt (CART prepropeptide)
- Brca2 (breast cancer 2, early onset)
- Atp6v1a (ATPase, H+ transporting, lysosomal V1 subunit A)
- Ghrhr (growth hormone releasing hormone receptor)

Genes annotated directly: located in, ISO; IEA (16):
Acp3, Col1a1, Ctsg, Dmd, Dynll1, Elane, Hcrt, Ltf, Mpo, Nppc, Pak2, Rph3al, Scgb1a1, Sod1, Stx1a, Tgfb1
